# fructokinase activity

Organism: Arabidopsis thaliana
Source: Gene Ontology annotations
Aspect: molecular function
Evidence codes: EXP inferred from experiment; IBA biological aspect of ancestor; IDA direct assay; IEA electronic annotation; ISS sequence or structural similarity

Catalysis of the reaction: ATP + D-fructose = ADP + D-fructose 6-phosphate.

Genes annotated directly (15):
- AT1G06020 (pfkB-like carbohydrate kinase family protein): enables, IDA PMID:28441933; IEA; IBA
- AT1G06030 (pfkB-like carbohydrate kinase family protein): enables, IDA PMID:28441933; IEA; IBA
- AT1G47845 (hexokinase): enables, IBA
- AT1G50390 (pfkB-like carbohydrate kinase family protein): enables, IEA; IBA
- AT1G66430 (pfkB-like carbohydrate kinase family protein): enables, IDA PMID:28441933; IEA; IBA
- AT2G31390 (pfkB-like carbohydrate kinase family protein): enables, IDA PMID:28441933; IEA; IBA
- AT3G59480 (pfkB-like carbohydrate kinase family protein): enables, IDA PMID:28441933; IEA; IBA
- AT4G10260 (pfkB-like carbohydrate kinase family protein): enables, IDA PMID:28441933; IEA; IBA
- AT5G51830 (pfkB-like carbohydrate kinase family protein): enables, IDA PMID:28441933; IEA; IBA
- ATHXK4 (Hexokinase): enables, ISS
- HKL1 (hexokinase-like 1): enables, ISS
- HKL3 (hexokinase-like 3): enables, ISS
- HXK1 (hexokinase 1): enables, IDA PMID:10402427; EXP PMID:7610198; IBA; IEA
- HXK2 (hexokinase 2): enables, IDA PMID:18481082; IBA; IEA
- HXK3 (hexokinase 3): enables, IDA PMID:18481082; ISS; IBA; IEA

Shown not to apply (3):
- ATHXK4 : enables, IDA PMID:18481082
- HKL3 : enables, IDA PMID:18481082
- HKL1 : enables, IDA PMID:18481082

Identifier: GO:0008865
Parent terms: is a hexokinase activity
